Organism: Homo sapiens
Source: Harmonizome dataset HMDB Metabolites of Enzymes
Set type: metabolite
Association: protein-metabolite associations by manual literature curation
Measurement: association by literature curation

Genes (34):
MOGAT3, PNLIP, SLC27A1, CPT1B, CPT1A, MTTP, CPT2, P4HB, PNLIPRP2, LIPA, CD36, PNPLA4, APOB, APOC3, LIPF, LPL, APOE, PNPLA3, LIPG, CETP, LIPE, CES1, PNLIPRP1, LIPC, MGLL,
CEL, DGAT1, PLB1, APOA1, APOA4, MOGAT1, DGAT2, APOA5, MOGAT2

Gene set: TG(20:0/18:0/20:2n6)
Link: http://www.hmdb.ca/metabolites/HMDB45568
